Organism: Rattus norvegicus
Source: Rat Genome Database, Mammalian Phenotype annotations

Genes whose perturbation gives this phenotype (1):
- Ddah1 (dimethylarginine dimethylaminohydrolase 1): PMID:31402164

Phenotype: increased aorta wall thickness
increased depth of the part of the aorta that encloses the luminal space
Identifier: MP:0010996
Parent terms: is a abnormal aorta wall morphology
